Transcription factor: NR1D2 (nuclear receptor subfamily 1 group D member 2)
Species: Homo sapiens
Database: ChEA3 tissue library, breast
Content: genes co-expressed with the factor in samples of this tissue

Co-expressed genes (300):
IFT52, TAS2R41, RP11-861L17.2, RP11-575C1.1, RP11-188P8.3, IGKV3D-34, IGKV3-34, RP11-466G12.2, CTD-3073N11.7, PKP4P1, OR10X1, AC000362.1, OR52L1, RP11-707E21.1, SLC35G6, AC073465.2, AC084290.2, RP11-275A14.1, NODAL, TSSK4, MYO5BP1, AC005033.6, MTND1P31, RP11-343C2.10, IGHV3OR16-12,
GNAI2P2, AC062016.1, RP11-109L13.1, PPP1R26P3, MAGEA13P, SLC7A15P, RP11-129H15.1, RP11-144M17.1, RPL3P1, MTND5P3, RPL26P35, RP11-311P8.2, RPL36AP13, SNX18P5, NONO, RP11-63N3.2, MYO5BP3, RP5-930J4.5, TEDDM2P, ABCC12, OR51B8P, HECA, MTND2P25, PPP1R26P5, FSHR,
SUB1P4, C3orf85, RP4-736I12.1, SNRPGP16, RP11-201K10.3, FCF1P9, MYO5BP2, PARD6A, TRBV7-1, EIF3IP1, IMPDH1P10, HIC2, RP11-775B15.3, RPL6P8, PPP1R26P1, RPL17P40, RPL18P13, AK6P2, EXOC5, OR5P2, OR1D4, LRRN4, RP1-209B5.2, OR7E130P, AC139103.1,
PEBP1P3, RP11-642D6.1, NACAP6, RP11-337C18.4, FAM231A, RP11-597A11.3, DNTT, LYZL6, SH2D6, DNAJC18, SDAD1P2, CORO7, UBE2H, NANOGP8, EQTN, RP11-762J3.1, GLYCAM1, RP11-457D20.2, RP11-107C16.2, RP11-166J22.1, SLC6A6, NBPF22P, SSU72P1, KCNA4, AC005943.2,
RP11-452K20.1, UBAP1, SLC9A3P1, RPL7P3, RP3-492P14.2, MAP1LC3B, PNLDC1, OR7A11P, GARIN3, MRPL42P6, OR11H13P, TDGP1, IFFO1, OR5BK1P, CH17-128G5.1, DUS4L, RP11-317B17.3, RP11-1267H10.2, SLC25A31, RP11-548N1.1, ASS1P2, KRT18P26, NPAP1P4, KYAT1, RP11-51C14.1,
ZNF155, LGALS13, RP11-694I15.7, RP11-434H6.2, S100Z, CTA-150C2.20, SPATA19, ZPBP, RP11-294C11.8, RPL30P1, ZNF804B, RP11-468N14.11, AC068491.3, OR5M9, RP11-325P15.2, FOXD4L1, KCTD16, RP11-122L4.2, GSTZ1, PTGER4P3, OR4A9P, MED29, AC010967.1, SVOPL, HAS1,
RP11-448N11.3, VPREB3, RBM11P1, RP11-436J20.1, OR6M3P, OR13C9, RP11-49C9.2, CYP4F10P, PRKCE, NDUFS5P4, DOK4, RIMKLA, PLPPR1, PSMC1P8, OR4M1, NUDT2, DVL2, MAML3, GCNT1P5, ZDHHC17, AC006366.3, PAX7, FADS2B, PSMC1P10, SLC38A1,
ZFR, TMPRSS5, PRDM16, GLULP5, DEDD, FBP2P1, LRGUK, RP11-366M4.11, OR6U2P, KCNH4, ZNF487, OR5M11, CYP2B6, UBR7, MTATP6P18, AC013268.4, RP4-814D15.1, MTCO3P8, PRF1, RP11-407P15.2, RP11-167N24.3, GHRL, LAT, RBM4B, JCHAINP1,
HSD17B3, GDF9, COXFA4P2, NME9, USP3, FBXL3, RP11-114H24.4, RP11-654F3.1, FTHL18P, AC213203.1, FOXD4L4, HMGB3P10, ULK4P1, MED20, SPINK13, ZNF57, SIRT1, VN1R80P, FCGR2B, THAP10, SUMO1P2, MPPED2, ZNF764, OR10G1P, AC006026.1,
MAP4K3, CCDC73, PABIR1, PAWR, OR52S1P, FAM53A, RP11-142L1.3, RP11-400K9.2, MRPS31P4, TAAR1, KRT18P31, JMJD6, QRSL1P3, MTHFD1, RP11-65E22.2, GARIN1B, CTD-2146O16.1, MTFR2, MAP3K1, RP11-1070B7.1, TIMM44, PHF3, DCP2, MTND4LP18, MATR3,
UBE2F-SCLY, STAG3, PMS2P3, CYBRD1, ZDHHC2, AC004980.10, WAC, WBP1LP8, FAM209B, GPRASP3, NAT16, DLG1, FARSBP1, RP11-50B3.1, AC093107.7, AP004289.1, TACR2, RP11-137F15.1, MRPL35P2, FHIP1B, PCSK7, PWWP2A, LHX3, SLC26A11, MTCO1P24,
ADAM30, MAP3K3, STAG1, RSPH10B, ZSCAN25, ATF7, LMO7DN, RP11-126O22.7, ARHGEF6, ZNF14, PJA2, ZNF443, EED, TGIF2, MIER3, HERC5, CTD-2533G20.1, RP1-152L7.5, MVB12B, R3HCC1L, HNRNPC, FHIP2A, PDIK1L, MAP1LC3B2, ZNF563
